# Van der Woude syndrome

Organism: Caenorhabditis elegans
Source: Alliance of Genome Resources disease annotations
Evidence codes: IEA electronic annotation

A syndrome characterized by the combination of lower lip pits, cleft lip with or without cleft palate and cleft palate alone.

Associated genes (1):
- grh-1 (GRHL1/CP2 C-terminal domain-containing protein;Grainyhead-like protein 1 homolog;Grh/CP2 DB domain-containing protein): implicated via orthology, IEA based on GRHL3 (Hsa), Grhl3 (Mmu)

Identifier: DOID:0060239
Synonyms: Cleft lip and-or palate with mucous cysts of lower lip; Lip pit syndrome; LPS; PIT; VDWS
Parent terms: is a syndrome; is a cleft palate; is a Cysts; is a Multiple Abnormalities; is a cleft lip
